Disease: hyperinsulinemic hypoglycemia
Species: Xenopus tropicalis
Database: Alliance of Genome Resources disease annotations
Description: A carbohydrate metabolic disorder that involves low blood glucose resulting from an excess of insulin.
Identifier: DOID:13317
Synonyms: autosomal recessive hyperinsulinism; familial hyperinsulinism with pancreatic nesidioblastosis; hyperinsulinemia hypoglycemia of infancy; hyperinsulinemic hypoglycemia of infancy; infancy hyperinsulinemia hypoglycemia; islet cell hyperplasia
Parent terms: is a hypoglycemia
Child terms with annotated genes: familial hyperinsulinemic hypoglycemia 7 (2); familial hyperinsulinemic hypoglycemia 4 (1); familial hyperinsulinemic hypoglycemia 3 (1); familial hyperinsulinemic hypoglycemia 6 (1); familial hyperinsulinemic hypoglycemia 2 (1); familial hyperinsulinemic hypoglycemia 5 (1); familial hyperinsulinemic hypoglycemia 8 (1)
Evidence codes: IEA electronic annotation

Associated genes (5):
- hkdc1 (hexokinase domain containing 1): implicated via orthology, IEA based on GLK1 (Sce)
- hk3 (hexokinase 3): implicated via orthology, IEA based on GLK1 (Sce)
- hk1 (hexokinase 1): implicated via orthology, IEA based on GLK1 (Sce)
- hkdc1l (hexokinase domain containing 1 like): implicated via orthology, IEA based on GLK1 (Sce)
- gck (glucokinase (hexokinase 4)): implicated via orthology, IEA based on GLK1 (Sce)

Further genes annotated to more specific terms (7):
ctns glud1 hadh insr kcnj11 slc16a1 slc25a36
